Relations of Homo sapiens PCNT in MSigDB transcription factor motif sets, through Pathway Commons

PCNT has its expression controlled by AHR; LHX3; MAZ; MEIS1; MYB; NRF1; PRRX2; SP1; VSX1; YY1.